Organism: Homo sapiens
Source: miEAA, NPInter precursor

microRNAs (1):
hsa-mir-206

microRNA set: RP11-452G18.1
